Relations of Homo sapiens ASB2 in curated interaction databases, through Pathway Commons

ASB2 interacts with AGO2 (BioGRID) [PMID 29955039]; ASB1 (HPRD) [PMID 16325183]; ASB12 (HPRD) [PMID 16325183]; ASB7 (HPRD) [PMID 16325183]; CAND1 (BioGRID) [PMID 24337577]; CUL1 (BioGRID) [PMID 21119685]; CUL2 (BioGRID) [PMID 21119685]; CUL4A (BioGRID) [PMID 36688959]; CUL5 (IntAct/BioGRID/HPRD) [PMID 16325183, 19300455, 21119685, 24044920, 28514442, 33961781]; CUL7 (BioGRID) [PMID 21119685]; DCUN1D3 (IntAct/BioGRID) [PMID 28514442, 33961781]; EIF4B (BioGRID) [PMID 24337577]; ELOB (BioGRID/HPRD) [PMID 15590664, 19300455, 21119685, 24044920]; ELOC (BioGRID) [PMID 19159283, 19300455, 21119685, 24044920]; ESR2 (IntAct) [PMID 21182203]; FLNA (BioGRID) [PMID 18799729, 21737450, 21750192, 24052262]; FLNB (BioGRID) [PMID 19300455]; H3-3A (BioGRID) [PMID 24337577]; H3-3B (BioGRID) [PMID 24337577]; HMGB1 (BioGRID) [PMID 24337577]; HNRNPA1 (BioGRID) [PMID 24337577]; HNRNPA2B1 (BioGRID) [PMID 24337577]; HNRNPD (BioGRID) [PMID 24337577]; HNRNPH1 (BioGRID) [PMID 24337577]; HNRNPK (BioGRID) [PMID 24337577].
ASB2 interacts with HSP90AA1 (BioGRID) [PMID 22939624]; HSP90AB1 (IntAct) [PMID 22939624]; JAK2 (BioGRID) [PMID 21119685]; KMT2A (BioGRID) [PMID 22174154]; NDUFA10 (IntAct/BioGRID) [PMID 30021884]; NFKB2 (IntAct/BioGRID) [PMID 28514442, 33961781]; NFKBIA (BioGRID) [PMID 30116272]; NT5C2 (BioGRID) [PMID 24337577]; PFN1 (BioGRID) [PMID 24337577]; PPM1A (BioGRID) [PMID 24337577]; PRKN (IntAct) [PMID 32814053]; RAN (BioGRID) [PMID 24337577]; RNF7 (IntAct/BioGRID/HPRD) [PMID 16325183, 19300455, 24044920]; RPL35A (BioGRID) [PMID 24337577]; SKP2 (BioGRID) [PMID 21119685]; SMAD9 (BIND/IntAct/BioGRID/HPRD) [PMID 15231748]; SNRPD1 (BioGRID) [PMID 24337577]; SPINDOC (BioGRID) [PMID 24337577]; SSBP1 (BioGRID) [PMID 24337577]; TCF3 (BioGRID) [PMID 21119685]; TNFSF13B (HPRD) [PMID 16325183]; UBA1 (HPRD) [PMID 16325183]; UBC (BioGRID) [PMID 18799729, 19300455, 21737450]; UBE2D1 (BioGRID/HPRD) [PMID 16325183, 19300455]; VIM (BioGRID) [PMID 24337577].
ASB2 is in a complex with CUL5 (CORUM) [PMID 16325183]; ELOB (CORUM) [PMID 16325183]; ELOC (CORUM) [PMID 16325183]; RNF7 (CORUM) [PMID 16325183].